Organism: Homo sapiens
Source: GenCC gene-disease validity submissions

Genes (1):
- IDUA (alpha-L-iduronidase): strong (autosomal recessive, Genomics England PanelApp); supportive (autosomal recessive, Orphanet) PMID:8680403

Disease: Hurler syndrome
Identifier: MONDO:0011758
